Organism: Homo sapiens
Source: Enrichr library BioPlex 2017
Set type: proteins that physically interact with the named protein or belong to its complex
Resource: http://bioplex.hms.harvard.edu/

Genes (23):
BCL2L14 CABS1 GLB1 KANK4 MAP1S STMN4 SUCO TAFA3 TBC1D14 TRAPPC10 TRAPPC11 TRAPPC12 TRAPPC13 TRAPPC14 TRAPPC2 TRAPPC2L TRAPPC3 TRAPPC4 TRAPPC5 TRAPPC6A TRAPPC6B TRAPPC8 TRAPPC9

Set: TRAPPC1
